# fatty acid peroxidase activity

Organism: Homo sapiens
Source: Gene Ontology annotations
Aspect: molecular function
Evidence codes: IEA electronic annotation

Catalysis of the reaction: 2 H2O2 + H+ + palmitate = CO2 + 3 H2O + pentadecanal.

Genes annotated directly (1):
- CYGB (cytoglobin): enables, IEA

Identifier: GO:0047888
Synonyms: fatty-acid peroxidase activity
Parent terms: is a peroxidase activity
